glycolipid metabolic process
Schizosaccharomyces pombe, Gene Ontology annotations

The chemical reactions and pathways involving glycolipids, a class of 1,2-di-O-acylglycerols joined at oxygen 3 by a glycosidic linkage to a carbohydrate part (usually a mono-, di- or tri-saccharide). Some substances classified as bacterial glycolipids have the sugar group acylated by one or more fatty acids and the glycerol group may be absent.

Identifier: GO:0006664
Synonyms: glycolipid metabolism
Parent terms: is a liposaccharide metabolic process
Child terms with annotated genes: GPI anchor metabolic process (31); glycosphingolipid metabolic process (8); glycolipid biosynthetic process (41)
Aspect: biological process
Evidence codes: IEA electronic annotation

Genes annotated directly (2):
- dpm1 (dolichyl-phosphate beta-D-mannosyltransferase catalytic subunit Dpm1): involved in, IEA
- gpi12 (pig-L family GPI synthesis protein): involved in, IEA

Further genes annotated to more specific terms (39):
- arv1 (Arv1-like family protein Arv1)
- aur1 (inositol phosphorylceramide synthase Aur1)
- cwh43 (glycosylceramide biosynthesis protein)
- dpm2 (dolichol-phosphate mannosyltransferase regulatory subunit Dpm2)
- dpm3 (dolichol-phosphate mannosyltransferase subunit 3)
- gaa1 (GPI-anchor transamidase complex subunit Gaa1)
- gab1 (Pig-U family GPI transamidase subunit)
- gpi1 (phosphatidylinositol N-acetylglucosaminyltransferase)
- gpi10 (pig-B family GPI synthesis protein)
- gpi13 (pig-O family ethanolamine phosphate transferase)
- gpi14 (pig-M family mannosyltransferase)
- gpi15 (pig-H family GPI synthesis protein)
- gpi16 (pig-T family GPI synthesis protein)
- gpi17 (putative pig-S family phosphatidylinositol-glycan biosynthesis protein)
- gpi18 (dolichyl-phosphate-mannose--glycolipid alpha-mannosyltransferase PIGV)
- gpi2 (pig-C family GPI synthesis protein)
- gpi3 (pig-A family phosphatidylinositol N-acetylglucosaminyltransferase subunit Gpi3)
- gpi7 (GPI anchor biosynthesis protein Gpi7)
- gpi8 (GPI-anchor transamidase)
- gup1 (MBOAT family O-acyltransferase)
- gwt1 (glucosaminyl-phosphotidylinositol O-acyltransferase)
- imt1 (inositol phosphorylceramide mannosyltransferase activity Imt1)
- imt2 (mannosyltransferase Imt2)
- imt3 (mannosyltransferase Imt3)
- its8 (pig-N family GPI synthesis protein)
- kei1 (inositol phoshorylceramide synthase regulatory subunit Kei1)
- mug84 (pig-P phosphatidylinositol N-acetylglucosaminyltransferase subunit)
- pbn1 (GPI synthesis protein pig-X)
- pga1 (GPI-mannosyltransferase II complex subunit Pga1)
- pga3 (GPI-phospholipase A2 activity regulator)
- pvg2 (Golgi 4,6-pyruvylated galactose (PvGal) residue biosynthesis protein Pvg2)
- scs7 (sphingolipid alpha-hydroxylase)
- sec59 (dolichol kinase Sec59)
- smp3 (alpha-1,2-mannosyltransferase)
- SPOM_SPAC227.19C (uncharacterized protein)
- SPOM_SPAC630.12 (lipid phosphatase)
- SPOM_SPCC1450.15 (pig-F/3-ketosphinganine reductase fusion protein)
- sur2 (sphingosine hydroxylase/sphingolipid delta-4 desaturase Sur2)
- ted1 (phosphoprotein phosphatase)
